Hemochromatosis type 4
Homo sapiens, Enrichr library Rare Diseases AutoRIF Gene Lists

Set type: genes associated with a disease
Resource: https://amp.pharm.mssm.edu/geneshot/

Genes (138):
- ABCG1 (ATP binding cassette subfamily G member 1)
- GDA (guanine deaminase)
- COMT (catechol-O-methyltransferase)
- HLA-H (major histocompatibility complex, class I, H (pseudogene))
- MFSD6 (major facilitator superfamily domain containing 6)
- COL5A2 (collagen type V alpha 2 chain)
- SLC46A1 (solute carrier family 46 member 1)
- ORMDL1 (ORMDL sphingolipid biosynthesis regulator 1)
- SERPINA1 (serpin family A member 1)
- CCL4 (C-C motif chemokine ligand 4)
- ID1 (inhibitor of DNA binding 1)
- CFTR (CF transmembrane conductance regulator)
- ABCA1 (ATP binding cassette subfamily A member 1)
- HLA-A (major histocompatibility complex, class I, A)
- PDK4 (pyruvate dehydrogenase kinase 4)
- PANK2 (pantothenate kinase 2)
- C2 (complement C2)
- SMAD9 (SMAD family member 9)
- CAV1 (caveolin 1)
- BMP2 (bone morphogenetic protein 2)
- CD46 (CD46 molecule)
- ANG (angiogenin)
- STAT1 (signal transducer and activator of transcription 1)
- BCS1L (BCS1 ubiquinol-cytochrome c reductase complex chaperone)
- SRI (sorcin)
- MYC (MYC proto-oncogene, bHLH transcription factor)
- GPI (glucose-6-phosphate isomerase)
- RGMA (repulsive guidance molecule BMP co-receptor a)
- ANKAR (ankyrin and armadillo repeat containing)
- SLC40A1 (solute carrier family 40 member 1)
- PROCR (protein C receptor)
- OSGEPL1 (O-sialoglycoprotein endopeptidase like 1)
- NOD2 (nucleotide binding oligomerization domain containing 2)
- SMAD4 (SMAD family member 4)
- TF (transferrin)
- TLR4 (toll like receptor 4)
- GDF2 (growth differentiation factor 2)
- SMAD5 (SMAD family member 5)
- UNC13D (unc-13 homolog D)
- REN (renin)
- UROD (uroporphyrinogen decarboxylase)
- MPO (myeloperoxidase)
- HLA-B (major histocompatibility complex, class I, B)
- BMP4 (bone morphogenetic protein 4)
- RET (ret proto-oncogene)
- EMB (embigin)
- FTL (ferritin light chain)
- BDH2 (3-hydroxybutyrate dehydrogenase 2)
- CDAN1 (codanin 1)
- BMPR1A (bone morphogenetic protein receptor type 1A)
- TFRC (transferrin receptor)
- BTF3 (basic transcription factor 3)
- BMP7 (bone morphogenetic protein 7)
- MUC1 (mucin 1, cell surface associated)
- RPL13A (ribosomal protein L13a)
- HIBCH (3-hydroxyisobutyryl-CoA hydrolase)
- TGFB1 (transforming growth factor beta 1)
- FAS (Fas cell surface death receptor)
- RO60 (Ro60, Y RNA binding protein)
- HFE (homeostatic iron regulator)
- TERF2 (telomeric repeat binding factor 2)
- AFP (alpha fetoprotein)
- ALAS2 (5'-aminolevulinate synthase 2)
- PIN1 (peptidylprolyl cis/trans isomerase, NIMA-interacting 1)
- HMOX1 (heme oxygenase 1)
- STAT4 (signal transducer and activator of transcription 4)
- TLR9 (toll like receptor 9)
- CAD (carbamoyl-phosphate synthetase 2, aspartate transcarbamylase, and dihydroorotase)
- H1-6 (H1.6 linker histone, cluster member)
- MALL (mal, T cell differentiation protein like)
- HAMP (hepcidin antimicrobial peptide)
- AGT (angiotensinogen)
- FBN1 (fibrillin 1)
- CACNA1D (calcium voltage-gated channel subunit alpha1 D)
- FER (FER tyrosine kinase)
- SMAD1 (SMAD family member 1)
- CDIN1 (CDAN1 interacting nuclease 1)
- HEBP1 (heme binding protein 1)
- DAO (D-amino acid oxidase)
- H1-2 (H1.2 linker histone, cluster member)
- INPP1 (inositol polyphosphate-1-phosphatase)
- SMAD7 (SMAD family member 7)
- MAPT (microtubule associated protein tau)
- GAPDH (glyceraldehyde-3-phosphate dehydrogenase)
- ACD (ACD shelterin complex subunit and telomerase recruitment factor)
- APOE (apolipoprotein E)
- TGFBR1 (transforming growth factor beta receptor 1)
- NOS2 (nitric oxide synthase 2)
- HBA1 (hemoglobin subunit alpha 1)
- CDA (cytidine deaminase)
- ADIPOR2 (adiponectin receptor 2)
- FGFR4 (fibroblast growth factor receptor 4)
- CYP1A2 (cytochrome P450 family 1 subfamily A member 2)
- HK2 (hexokinase 2)
- COL3A1 (collagen type III alpha 1 chain)
- EFS (embryonal Fyn-associated substrate)
- TG (thyroglobulin)
- MEN1 (menin 1)
- VDR (vitamin D receptor)
- FH (fumarate hydratase)
- CRP (C-reactive protein)
- SLC39A1 (solute carrier family 39 member 1)
- PTH (parathyroid hormone)
- F2 (coagulation factor II, thrombin)
- HP (haptoglobin)
- HIF1A (hypoxia inducible factor 1 subunit alpha)
- TGFBR2 (transforming growth factor beta receptor 2)
- BMP6 (bone morphogenetic protein 6)
- GULP1 (GULP PTB domain containing engulfment adaptor 1)
- TFR2 (transferrin receptor 2)
- MSTN (myostatin)
- PCSK7 (proprotein convertase subtilisin/kexin type 7)
- PIGA (phosphatidylinositol glycan anchor biosynthesis class A)
- RPE (ribulose-5-phosphate-3-epimerase)
- HJV (hemojuvelin BMP co-receptor)
- BMPR2 (bone morphogenetic protein receptor type 2)
- TNF (tumor necrosis factor)
- POLE (DNA polymerase epsilon, catalytic subunit)
- CA2 (carbonic anhydrase 2)
- NAB1 (NGFI-A binding protein 1)
- TMPRSS6 (transmembrane serine protease 6)
- RGMB (repulsive guidance molecule BMP co-receptor b)
- TRIM38 (tripartite motif containing 38)
- TYR (tyrosinase)
- NFE2L2 (NFE2 like bZIP transcription factor 2)
- KRT8 (keratin 8)
- BMP5 (bone morphogenetic protein 5)
- SMAD6 (SMAD family member 6)
- GLS (glutaminase)
- PMS1 (PMS1 homolog 1, mismatch repair system component)
- MED1 (mediator complex subunit 1)
- ERBB2 (erb-b2 receptor tyrosine kinase 2)
- SPINK1 (serine peptidase inhibitor Kazal type 1)
- MAL (mal, T cell differentiation protein (MAL blood group))
- SEC23B (SEC23 homolog B, COPII component)
- MTHFR (methylenetetrahydrofolate reductase)
- ALAD (aminolevulinate dehydratase)
- HLA-DRB1 (major histocompatibility complex, class II, DR beta 1)
